ZNF619 (zinc finger protein 619)
Homo sapiens, TransmiR v3, ChIP-seq

Level 1: binding at a predicted promoter (7):
hsa-mir-4485 hsa-mir-6859-2 hsa-mir-1302-3 hsa-mir-12136 hsa-mir-4503 hsa-mir-1302-10 hsa-mir-7-3

Level 2: binding at a promoter supported by high-throughput data (4):
- hsa-mir-4438
- hsa-mir-4448
- hsa-mir-5000
- hsa-mir-6859-3
